Metatarsus Varus
Homo sapiens, Enrichr library DisGeNET

Set type: genes associated with a disease
Resource: https://www.disgenet.org

Genes (30):
B3GALT6, B3GAT3, CHST3, CPLX1, CTBP1, DDR2, DHCR7, EZH2, FBN2, FGFRL1, FIG4, GUSB, LETM1, MYH3, MYH8, NSD2, PEX1, PEX2, PEX5, RAB23, RAB3GAP2, SH3PXD2B, SKI, TNNI2, TNNT3,
TPM2, TRPV4, UBE3B, VAC14, ZBTB20
